# spermatogenic failure 11

Organism: Homo sapiens
Source: GenCC gene-disease validity submissions

Genes (1):
- KLHL10 (kelch like family member 10): limited (autosomal dominant, Ambry Genetics); moderate (autosomal dominant, PanelApp Australia) PMID:15136734 PMID:17047026

Identifier: MONDO:0014037
